Organism: Homo sapiens
Source: Harmonizome dataset COMPARTMENTS Curated Protein Localization Evidence Scores
Set type: cellular component
Association: protein-cellular component associations by integrating evidence from manual literature curation
Measurement: association by literature curation

Genes (18):
- CD2AP (CD2 associated protein)
- MYO3A (myosin IIIA)
- MYO6 (myosin VI)
- MYO1A (myosin IA)
- MYO1C (myosin IC)
- RAC3 (Rac family small GTPase 3)
- MYO9B (myosin IXB)
- DPYSL3 (dihydropyrimidinase like 3)
- ESPN (espin)
- CARMIL1 (capping protein regulator and myosin 1 linker 1)
- SHROOM2 (shroom family member 2)
- ACTG1 (actin gamma 1)
- SPECC1L (sperm antigen with calponin homology and coiled-coil domains 1 like)
- TPM1 (tropomyosin 1)
- TPM4 (tropomyosin 4)
- FERMT1 (FERM domain containing kindlin 1)
- MYO1F (myosin IF)
- FERMT2 (FERM domain containing kindlin 2)

Set: filamentous actin
A two-stranded helical polymer of the protein actin. (Gene Ontology, GO_0031941)
